# cilium

Organism: Homo sapiens
Source: Harmonizome dataset GO Cellular Component Annotations 2025
Set type: cellular component
Association: gene-cellular component associations from curated gene annotations
Measurement: association by literature curation

A specialized eukaryotic organelle that consists of a filiform extrusion of the cell surface and of some cytoplasmic parts. Each cilium is largely bounded by an extrusion of the cytoplasmic (plasma) membrane, and contains a regular longitudinal array of microtubules, anchored to a basal body. (Gene Ontology, GO_0005929)

Genes (403):
ADCY10, ADCY5, ADCY8, ADCY9, ADH1A, ADH1B, ADH1C, ADORA1, ADRB2, AGTPBP1, AHI1, AKAP4, AKT1, AKT3, ALPK1, ALPK3, ANKS3, ANO10, ANXA1, ARHGAP1, ARL13A, ARL13B, ARL2, ARL3, ARL6,
ATP2B4, ATP6V1D, ATXN10, AXDND1, BBIP1, BBS1, BBS2, BBS4, BBS5, BBS7, BBS9, BEST2, BMP2, BRAF, BRWD1, CABS1, CABYR, CACNA1C, CADPS2, CAMSAP3, CASK, CATSPERB, CATSPERG, CBL, CCDC14,
CCDC39, CCDC40, CCDC66, CCSAP, CDKN1B, CEP104, CEP131, CEP19, CEP20, CEP41, CEP89, CFAP100, CFAP126, CFAP161, CFAP20, CFAP206, CFAP221, CFAP251, CFAP300, CFAP45, CFAP47, CFAP53, CFAP61, CFAP68, CFAP69,
CFAP70, CFAP73, CFAP91, CHRM2, CILK1, CIMIP1, CKAP2, CKAP2L, CKAP5, CLNS1A, CLXN, CNGA2, CNGA4, CNGB1, CSNK1A1, CSNK1D, CSPP1, CTNNB1, CYRIB, CYS1, DAAM1, DAPK3, DAW1, DCDC2, DCTN1,
DLEC1, DNAAF11, DNAAF2, DNAAF5, DNAH11, DNAH2, DNAH5, DNAH7, DNAH9, DNAI1, DNAI4, DNAI7, DNAJB13, DNALI1, DPYSL2, DRC3, DRC4, DRC7, DRC9, DRD1, DRD2, DRD5, DYNC2H1, DYNC2I1, DYNC2I2,
DYNC2LI1, DYNLL1, DYNLL2, DYNLRB1, DYNLRB2, DZIP1L, EFCAB7, EGFR, EHD1, EML4, ENKD1, EPB41L3, ERICH3, EVC, EVC2, EVI2A, FAN1, FANK1, FBF1, FFAR4, FHDC1, FLCN, FUZ, FZD4, FZD6,
GABARAPL1, GALR2, GALR3, GLI2, GLI3, GPR157, GPR161, GPR19, GPR83, GPR88, GPRC5C, GRHL3, GRK2, GUCA1B, HAUS3, HAVCR1, HHIP, HOATZ, HSD3B1, HSD3B2, HTR7, HYDIN, HYLS1, IFT122, IFT140,
IFT172, IFT20, IFT22, IFT25, IFT27, IFT38, IFT43, IFT46, IFT52, IFT54, IFT56, IFT57, IFT70B, IFT74, IFT80, IFT81, IFT88, IGF1R, IL10RA, INPP5E, INTU, INVS, IQCB1, IQCE, IQUB,
KATNIP, KIAA0753, KIAA1671, KIF17, KIF19, KIF27, KIF3A, KIF3B, KIF3C, KIF7, KIFAP3, KISS1R, KLHL4, KMT5B, LCA5, LIPT2-AS1, LPAR3, LZTFL1, MAP4, MAP4K5, MAPK1, MAPK3, MAPKAP1, MARCKS, MCHR1,
MCM7, METAP2, MICAL1, MICALL1, MKKS, MLF1, MNS1, MOK, MOSMO, MYOF, NAA11, NECAB1, NEK1, NEK2, NEK5, NEK8, NME5, NME7, NOAZFP, NPFFR1, NPHP1, NPHP3, NPHP4, NPY2R, NUDT19,
OCRL, ODAD1, ODAD3, ODF2, OFD1, OXCT2, P2RY1, PACSIN2, PAFAH1B1, PCARE, PCM1, PDE4C, PDE4D, PDE6D, PDGFRA, PDIA6, PDZD7, PHLPP2, PIK3R4, PKD1, PKD1L1, PKD2L1, PKHD1, PMEPA1, PMM2,
PPID, PPP2R3B, PPP2R3C, PPP4R4, PQBP1, PRKAA1, PRKCI, PRKD2, PRLHR, PROM1, PROM2, PSKH1, PSMA6, PSMB7, PSMD10, PSME3, PTCH1, PTK2, RAB10, RAB11FIP3, RAB11FIP5, RAB14, RAB15, RAB23, RAB8A,
RHOD, RILPL1, RILPL2, RO60, ROBO1, ROPN1, ROPN1B, ROPN1L, RPAP2, RPAP3, RPGRIP1, RPGRIP1L, RRP7A, RSL1D1, RSPH1, RSPH10B, RSPH10B2, RSPH3, RSPH4A, RSPH9, S100B, SAXO1, SCAF1, SCNN1A, SDCCAG8,
SEL1L2, SEPTIN2, SEPTIN7, SEPTIN9, SHANK2, SHANK3, SKA1, SMAD6, SMOX, SNAP23, SNRNP200, SORD, SPA17, SPAG1, SPAG8, SPEF2, SPHK1, SSTR3, STING1, STK11, SUFU, SYNE2, TAS2R43, TBC1D30, TCHP,
TCTN2, TCTN3, TEDC1, TEDC2, TGFBR1, TMEM138, TMEM17, TMEM216, TMEM231, TMEM237, TMEM67, TNPO1, TOGARAM1, TOGARAM2, TRIP11, TRPV3, TRPV4, TSGA10, TSSK1B, TTBK2, TTC21B, TTC23, TTC8, TTLL3, TTLL6,
TTLL8, TUB, TUBA1A, TUBA1B, TUBA1C, TUBA3C, TUBA3D, TUBA3E, TUBA4A, TUBGCP5, TULP1, TULP2, TULP3, TXNDC15, UBXN10, UMOD, UNC119B, USH1C, USP9X, UTRN, VHL, VPS37C, WDPCP, WDR11, WDR19,
WDR35, WDR54, WHRN

Link: http://amigo.geneontology.org/amigo/term/GO:0005929
